Organism: Homo sapiens
Source: Enrichr library Rummagene signatures
Set type: gene sets mined from supplementary tables of open-access papers
Resource: https://rummagene.com/

Labelled down (364):
ACACA, ACO1, ACTR3B, ADGRA3, ADGRF1, ADGRF5, ADGRG1, ADGRG6, AFAP1L2, AGAP1, AHDC1, AIF1L, AK3, AK5, AKT3, ALDH3A1, ALDH3A2, ANKS6, AOX1, APOBEC3B, APOBEC3D, APOBEC3F, APOBEC3G, APOBEC3H, ARB2A,
ARHGAP28, ARHGDIB, ARRB1, ATP8A2, ATPSCKMT, AWAT2, BLOC1S6, BRI3BP, BRME1, C1QL3, C2CD2, C5, CABLES1, CABP7, CACNG4, CARD10, CASP14, CASTOR2, CASTOR3P, CBX5, CBX7, CCN2, CCNE2, CCNF, CDC42BPG,
CDCA3, CDK1, CDK19, CEBPA, CERK, CFAP126, CFAP210, CGN, CHML, CHST5, CHST6, CILK1, CLCN4, CLDN11, CLOCK, CLXN, CMTM4, CNKSR2, COL3A1, COL6A3, CPA4, CSPG5, CSRNP3, CTDSPL, CXCL12,
CYFIP2, DCAF8L1, DCAF8L2, DHFR, DHFR2, DMBX1, DNASE2B, DOCK2, DSC3, E2F1, E2F2, E2F8, EEPD1, EFHC2, EML6, EPHA1, EPHB6, EPN3, F2R, F2RL1, FAABTP, FABP4, FAM131B, FAM171A1, FAM184A,
FAM222A, FAM81A, FARP1, FBLN7, FBXO5, FITM2, FOXA2, FOXN3, FOXR1, FREM1, GABBR2, GALNT10, GASK1B, GET1, GINS2, GJA5, GLP2R, GNA14, GNAZ, GNB3, GNG13, GPAM, GPLD1, GPR137C, GPR4,
GRIN3A, GRPR, GXYLT2, H2AZ2, HDAC4, HEYL, HIPK2, HIVEP3, HLF, HMCN1, HOXA13, HOXB13, HPGD, HS3ST5, HSD17B2, IGF2BP1, IGFBP5, IGFBPL1, INHBB, IQSEC1, ITGA6, JPH2, KANK2, KATNAL1, KCNB1,
KCND2, KCNMA1, KCNN4, KIAA1210, KIAA1549L, KIF20A, KIF26A, KLF12, KRT15, KRT32, KSR2, LGI2, LGR5, LHX2, LIPT2, LNP1, LONRF2, LOXL4, LRRC45, LUZP2, MACF1, MAN1A2, MANSC4, MAP2K6, MAP7D2,
MAP7D3, MAPKAP1, MCM6, MGAT5, MKI67, MLC1, MMP16, MSI2, MTARC1, MXD3, MYB, MYBL2, MYH15, NACC2, NANOS1, NCAPD2, NDP, NECTIN1, NEFL, NEFM, NEURL1B, NFIA, NFIX, NOG, NOVA2,
NPTXR, NPY1R, NPY2R, NR2F1, NRTN, NT5DC2, NTNG1, NUAK1, OLFM2, OLFML2A, OLFML2B, OPN3, P2RY2, PACSIN1, PADI1, PALMD, PAPSS2, PAQR8, PARVG, PBX1, PCDH18, PDE1C, PDE3B, PDE5A, PDGFB,
PDK3, PDXDC1, PDXDC2P, PDZD8, PHACTR3, PHEX, PHRF1, PHTF2, PITPNM3, PKHD1, PLD1, PLPPR4, PLPPR5, PLXNA4, PMEPA1, PNMA1, PPP1R1B, PRAG1, PREPL, PREX1, PRKAR2A, PRKCA, PRKDC, PROM2, PRR11,
PRRT3, PRSS35, PTPN11, PTPN5, PURG, PXDN, RAB26, RAB30, RAB40A, RAB40AL, RAB40B, RAB4A, RASL11A, REPS2, RFLNB, RGS3, RGS9BP, RIBC2, RIMS4, RNF182, ROR1, RPS6KA6, RSPH1, RTL3, SACK1D,
SEMA6B, SERPINF1, SESN3, SETD7, SH3GL3, SHISA2, SHISA3, SKA2, SLC12A2, SLC14A1, SLC16A14, SLC16A5, SLC18A2, SLC23A2, SLC26A5, SLC27A3, SLC35B4, SLC4A8, SLC5A3, SMAD6, SMIM3, SNTB2, SNX30, SORL1, SPARC,
SPC24, SPC25, SPDEF, SPTB, SPTLC3, SSTR5, STEAP4, SULF2, SYK, SYT12, TACC1, TAGLN3, TBC1D21, TDRD6, TENM1, TFAP2C, TIAM1, TIMM21, TLCD4, TLL1, TLN2, TM6SF1, TMCC3, TMEM117, TMEM168,
TMEM170B, TMEM221, TMEM252, TMPRSS3, TMX4, TNFRSF11A, TNIK, TNS4, TOP2A, TOX2, TREX2, TRHDE, TRIM2, TRPV2, TRPV6, TSPEAR, TTC3, TTL, UBASH3A, UBE2QL1, UBE4B, UBXN10, UHRF1, UNC119B, USP13,
USP22, VASH1, VAV3, VDR, VPS26B, VSIG2, WNT5A, WNT7A, ZBTB8B, ZHX3, ZMAT3, ZNF488, ZNF521, ZYG11B

Gene list: PMC9800263-mmc2.xlsx-Down In PC-3 1 Ug pDNA-Gene Name
Study: PMC9800263
